GO term: iron ion transmembrane transport
Species: Mus musculus
Database: Gene Ontology annotations
Description: A process in which an iron ion is transported from one side of a membrane to the other by means of some agent such as a transporter or pore.
Identifier: GO:0034755
Synonyms: iron ion membrane transport; transmembrane iron transport
Parent terms: is a iron ion transport; is a monoatomic cation transmembrane transport
Child terms with annotated genes: heme transmembrane transport (3); iron import into the mitochondrion (4); iron ion import across plasma membrane (4); iron-sulfur cluster transmembrane transport (1); iron ion export across plasma membrane (1)
Aspect: biological process
Evidence codes: IBA biological aspect of ancestor; IDA direct assay; IEA electronic annotation; IGI genetic interaction; IMP mutant phenotype; ISO sequence orthology; ISS sequence or structural similarity

Genes annotated directly (10):
- Abcb7 (ATP-binding cassette, sub-family B member 7): involved in, ISS; IEA; ISO
- Mcoln1 (mucolipin 1): involved in, IMP PMID:18794901; IEA; ISO
- Mcoln2 (mucolipin 2): involved in, IEA
- Mmgt1 (membrane magnesium transporter 1): involved in, IEA
- Scara5 (scavenger receptor class A, member 5): involved in, IDA PMID:19154717; IEA
- Slc11a1 (solute carrier family 11 (proton-coupled divalent metal ion transporters), member 1): involved in, IBA
- Slc11a2 (solute carrier family 11 (proton-coupled divalent metal ion transporters), member 2): involved in, IBA; IEA; ISO
- Slc39a14 (solute carrier family 39 (zinc transporter), member 14): involved in, IMP PMID:20682781; IDA PMID:21653899; IEA; ISO
- Slc40a1 (solute carrier family 40 (iron-regulated transporter), member 1): acts upstream of or within, IGI with Hamp (occurs in erythroblast) PMID:21700773 | involved in, IEA; IBA; ISO
- Tfrc (transferrin receptor): involved in, IEA

Further genes annotated to more specific terms (11):
- Abcc5 (ATP-binding cassette, sub-family C member 5)
- Abcb6 (ATP-binding cassette, sub-family B member 6)
- Hif1a (hypoxia inducible factor 1, alpha subunit)
- Steap4 (STEAP family member 4)
- Steap2 (six transmembrane epithelial antigen of prostate 2)
- Fxn (frataxin)
- Slc39a8 (solute carrier family 39 (metal ion transporter), member 8)
- Slc25a28 (solute carrier family 25, member 28)
- Slc48a1 (solute carrier family 48 (heme transporter), member 1)
- Slc25a37 (solute carrier family 25, member 37)
- Steap3 (STEAP family member 3)
